Cell type: B cell, Blood vessel
Species: Homo sapiens
Database: CellMarker 2.0
Cell Ontology: CL:0000236
Papers: Single-cell RNA sequencing reveals the cellular heterogeneity of aneurysmal infrarenal abdominal aorta. Cardiovascular research 2020 (PMID 32678909) | Microanatomy of the Human Atherosclerotic Plaque by Single-Cell Transcriptomics. Circulation research 2020 (PMID 32981416) | Progressive Depletion of B and T Lymphocytes in Patients with Ataxia Telangiectasia: Results of the Italian Primary Immunodeficiency Network. Journal of clinical immunology 2022 (PMID 35257272)
Tissue: Blood vessel
Condition: normal

Marker genes (6):
- CD19 (CD19 molecule): experiment (PMID 35257272)
- CD22 (CD22 molecule): experiment (PMID 32981416)
- CD79A (CD79a molecule): experiment (PMID 32981416)
- CD79B (CD79b molecule): experiment (PMID 32981416)
- FCER2 (Fc epsilon receptor II): experiment (PMID 32981416)
- Lybd: experiment (PMID 32678909)
